Disease: Bulimia
Species: Homo sapiens
Database: Rat Genome Database disease ontology annotations
Description: Eating an excess amount of food in a short period of time, as seen in the disorder of BULIMIA NERVOSA. It is caused by an abnormal craving for food, or insatiable hunger also known as 'ox hunger'.
Identifier: DOID:9004099
Synonyms: Binge Eating; Bulimias
Parent terms: is a Hyperphagia
Child terms with annotated genes: bulimia nervosa (1)
Evidence codes: IAGP association of genotype and phenotype; IEP expression pattern; TAS traceable author statement

Genes annotated directly (4):
- GHRL (ghrelin and obestatin prepropeptide): TAS PMID:15788704
- NEXMIF (neurite extension and migration factor): IAGP from ClinVar PMID:25741868
- ADCY3 (adenylate cyclase 3): IAGP from ClinVar PMID:25741868
- CCK (cholecystokinin): IEP PMID:8988922

Further genes annotated to more specific terms (1):
COMT
